Transcription factor: FOXD4L4 (forkhead box D4 like 4)
Species: Homo sapiens
Database: ChEA3, GTEx co-expression library
Content: the 300 genes whose expression follows the factor's most closely across GTEx samples

Co-expressed genes (300):
SNORD114-18 FOXD4L5 MIR466 ABCD2 GPATCH11 MIR1275 XACT C19orf12 ITSN1 TIMP4 LPL MIR4736 CIDEC LIPE-AS1 NMT2 PRXL2A CIDEA TRARG1 TMEM132C MIR4535 USP33 PNPLA2 FABP4 ADAMTS18 SLC15A5
MIR3189 SEMA3G SLC7A10 ADIPOQ TBC1D16 MIR543 PIK3R3 CD300LG LINC00622 PPARG PLXNA4 LIPE MIR625 OR6K2 ABLIM3 SPAAR AQP7 GPD1 FOXD4L3 MOSMO SLC19A3 TRHDE-AS1 LGALS12 NOVA1 DOC2B
KCTD6 PEX11A CNTFR ACACB NKX6-3 VKORC1L1 MIR5587 MTARC1 LINC00562 MIR4422HG FAM78B SYN2 GPAM SNORD37 PLIN1 TMEM72-AS1 MGLL GAS7 ARMC8 FOXD4 PRKAR2B AIFM2 BAG4 MIR4637 CLVS2
AMPH MAP2K1 PISD GLYCAM1 SPRY2 ITGB1BP1 CD36 POLR3F BTNL9 CT47A1 SHANK3 NWD2 SPOCK1 SSTR2 PLIN4 GRM1 TTC7B MAGEE2 SNORA36A CNKSR2 CRTAM SNAP25 ZNF30 TLN2 MGAT3
NRN1 TUBB4A SNORD113-2 CHN2 GPR137C SMIM13 PPFIA4 PAK4 GFOD1 SH3GL2 TMEM151B MAPK11 RPAP2 NPTX1 MAB21L1 ARHGEF7-AS2 CADM3 FAM41C HEY1 SLC66A1LP NPFFR1 SRRM4 APOLD1 ADD2 DTX1
LINC02060 LVRN SPRY3 ZNF566 HTR5A MCF2L RIT2 RUNX1T1 PVALEF TRIM23 L1CAM PAK5 MAP1LC3B BBS10 GYG2 ELMOD3 MGAT3-AS1 LINC02693 ADAM22 HEBP2 FAM89A LINC01963 DIRAS2 MDGA1 OIP5-AS1
LINC00641 PRRT4 GRIK2 GLCE GHR RAC3 MOV10 RAMP2-AS1 MIR4279 ATP6V1G2 LINC02237 VAX2 LRFN4 FSTL5 RTN4 GABRB2 OPCML B4GALNT1 TMC2 SRRM3 SLC12A5 CTIF KCND2 SPTBN4 SLC35F3
KCTD8 CA10 PAX6 CALN1 ZNF521 SNAP91 FZD4 CNPY1 IGLON5 TMEM178A RNF146 RNF41 ZIC4 KIAA0513 ADIPOQ-AS1 ZNF366 CNRIP1 LCN8 ACVR1C SLC35G2 KCNK9 BEND6 RDH5 ZIC3 PC
SYT4 KLC1 HACE1 RIPPLY2 PWAR6 PTENP1 KIAA0408 MYT1 NXNL1 TRIM9 PLAAT3 TFAP2E MGST1 RUNDC3B CDH10 DYNC2I2 SLC8A2 ANK2 IGSF21 YWHAG CDO1 NDRG4 ALS2 AKAIN1 SCN2A
ETV1 KCNC1 CACNG2 LIN52 SYT2 NRXN3 ERGIC3 BARHL2 MIR124-1HG KCNA1 RNF112 ARHGAP21 ZBTB41 STMN2 SV2B PLK5 DAB1 ZBTB18 NDST3 KRTAP5-AS1 DHDDS NMNAT2 DNM3 OBI1 ZIC2
PCDHGC4 PSD3 STXBP1 MMD PABPC1L2A LIN7A SCD CAMK4 TBC1D9 PRCD CAMKK2 RETSAT TMEM145 RMND5A PHYHIP ROCK2 ARK2C AOC2 SYNGR1 ANK3 RNF144A TMEM170B AAK1 KCNT1 EML4
CAMK2B STRC ENO2 BTBD3 MAP1B MAST1 POLN SBK1 KCNA2 ELAVL3 ZBTB46 ZNF461 CCNP KLHL3 ZNF510 MEGF11 ALDH1L1-AS2 MYO5A LGALS16 S1PR1 GPR83 USP45 AMER3 TUBA8 SLC29A4
